Organism: Canis lupus familiaris
Source: Gene Ontology annotations
Aspect: molecular function
Evidence codes: IBA biological aspect of ancestor; IEA electronic annotation; ISS sequence or structural similarity

Genes annotated directly (5):
- SLC1A7 (solute carrier family 1 member 7): enables, IBA; IEA
- SLC1A6 (solute carrier family 1 member 6): enables, IBA; IEA; ISS
- SLC1A3 (solute carrier family 1 member 3): enables, IEA
- SLC1A2 (solute carrier family 1 member 2): enables, IEA
- SLC1A1 (solute carrier family 1 member 1): enables, IBA; IEA

GO term: glutamate:sodium symporter activity
Enables the transfer of a solute or solutes from one side of a membrane to the other according to the reaction: glutamate(out) + Na+(out) = glutamate(in) + Na+(in).
Identifier: GO:0015501
Synonyms: sodium/excitatory glutamate symporter activity
Parent terms: is a amino acid:sodium symporter activity; is a sodium:dicarboxylate symporter activity
Child terms with annotated genes: high-affinity L-glutamate transmembrane transporter activity (2)
